microRNA set: regulation of protein exit from endoplasmic reticulum (GO:0070861)
Species: Mus musculus
Database: miEAA, GO Annotations indirect mature

microRNAs (2):
mmu-miR-190a-5p, mmu-miR-223-3p
